induced contraction rate variant
Caenorhabditis elegans, WormBase phenotype annotations

Any variation in the frequency of gonad sheath contractions triggered by internal or external stimuli compared to control.

Identifier: WBPhenotype:0001267
Parent terms: is a gonad sheath contractions variant

Genes whose perturbation gives this phenotype (1):
- vab-1 (Ephrin receptor 1): (RNAi) WBPaper00005670
